Organism: Macaca mulatta
Source: Gene Ontology annotations
Aspect: biological process
Evidence codes: IEA electronic annotation

Genes annotated directly (2):
- GSK3B (glycogen synthase kinase 3 beta): involved in, IEA
- CNTNAP2 (contactin associated protein 2): involved in, IEA

GO term: superior temporal gyrus development
The process whose specific outcome is the progression of the superior temporal gyrus over time, from its formation to the mature structure. The superior temporal gyrus is a portion of the cerebral cortex that extends from the lateral sulcus to the superior temporal sulcus.
Identifier: GO:0071109
Parent terms: is a animal gross anatomical part developmental process; part of cerebral cortex development
